chaperone-mediated protein complex assembly (GO:0051131)
Mus musculus, miEAA, GO Annotations indirect mature

microRNAs (12):
mmu-miR-124-5p, mmu-miR-129-5p, mmu-miR-1298-5p, mmu-miR-15a-5p, mmu-miR-297a-5p, mmu-miR-301b-3p, mmu-miR-3073a-3p, mmu-miR-344d-3p, mmu-miR-344e-3p, mmu-miR-410-3p, mmu-miR-664-3p, mmu-miR-694
